# SEMA5A

Organism: Homo sapiens
Source: miEAA, NPInter mature

microRNAs (2):
hsa-miR-218-1-3p, hsa-miR-219a-1-3p
